microRNA set: Inherited Hemoglobin Disease
Species: Homo sapiens
Database: miEAA, HMDD precursor

microRNAs (4):
- hsa-mir-4726
- hsa-mir-3663
- hsa-mir-940
- hsa-mir-7109
